# regulation of DNA binding (GO:0051101)

Organism: Homo sapiens
Source: miEAA, GO Annotations indirect mature

microRNAs (81):
hsa-miR-215-5p, hsa-miR-675-5p, hsa-miR-6885-5p, hsa-miR-29b-3p, hsa-miR-6837-3p, hsa-miR-3934-3p, hsa-miR-4281, hsa-miR-6746-5p, hsa-miR-663a, hsa-miR-1247-3p, hsa-miR-7110-5p, hsa-miR-3929, hsa-miR-197-5p, hsa-miR-7161-3p, hsa-miR-192-5p, hsa-miR-4426, hsa-miR-1910-3p, hsa-miR-590-5p, hsa-miR-485-5p, hsa-miR-3936, hsa-miR-1827, hsa-miR-324-3p, hsa-miR-6511a-5p, hsa-miR-19a-3p, hsa-miR-7109-5p,
hsa-miR-6884-5p, hsa-miR-6720-3p, hsa-miR-21-5p, hsa-miR-298, hsa-miR-671-5p, hsa-miR-19b-3p, hsa-miR-106a-5p, hsa-miR-122-5p, hsa-miR-6772-5p, hsa-miR-144-3p, hsa-miR-130a-3p, hsa-miR-744-5p, hsa-miR-7160-5p, hsa-miR-26b-5p, hsa-miR-93-5p, hsa-miR-4662b, hsa-miR-4478, hsa-miR-486-3p, hsa-miR-29b-1-5p, hsa-miR-4634, hsa-miR-6732-5p, hsa-miR-665, hsa-miR-6754-3p, hsa-miR-218-5p, hsa-miR-211-5p,
hsa-miR-3132, hsa-miR-24-3p, hsa-miR-422a, hsa-miR-15b-5p, hsa-miR-574-3p, hsa-miR-4666b, hsa-miR-759, hsa-miR-185-5p, hsa-miR-6887-5p, hsa-miR-6842-5p, hsa-miR-4671-5p, hsa-miR-125b-5p, hsa-miR-6771-5p, hsa-miR-412-3p, hsa-miR-4647, hsa-miR-4649-3p, hsa-miR-5586-3p, hsa-miR-328-5p, hsa-miR-6752-5p, hsa-miR-5197-3p, hsa-miR-3115, hsa-miR-17-5p, hsa-miR-146a-5p, hsa-miR-5690, hsa-miR-1229-5p,
hsa-miR-6747-5p, hsa-miR-6795-5p, hsa-miR-633, hsa-miR-7977, hsa-miR-133a-3p, hsa-miR-4783-5p
